Organism: Mus musculus
Source: Gene Ontology annotations
Aspect: biological process
Further genes annotated only to more specific terms: 319
Evidence codes: IDA direct assay; IEA electronic annotation; IMP mutant phenotype

Genes annotated directly (3):
- Abcc9 (ATP-binding cassette, sub-family C member 9): acts upstream of or within, IDA PMID:20123112
- Eif2s1 (eukaryotic translation initiation factor 2, subunit 1 alpha): involved in, IEA
- Gdf15 (growth differentiation factor 15): involved in, IDA PMID:32723474; IMP PMID:33207247; IDA PMID:35202387

GO term: cellular response to chemical stress
Any process that results in a change in state or activity of a cell (in terms of movement, secretion, enzyme production, gene expression, etc.) as a result of a chemical stimulus indicating the organism is under stress.
Identifier: GO:0062197
Parent terms: is a cellular response to stress; is a cellular response to chemical stimulus
Child terms with annotated genes: cellular response to oxidative stress (242); cellular response to hyperoxia (5); cellular response to hydrostatic pressure (3); cellular response to osmotic stress (72); cellular response to nitrosative stress (4); response to manganese-induced endoplasmic reticulum stress (2)
